Organism: Homo sapiens
Source: GeneSigDB
Tissue: Ovarian
Study organism: Human
Platform: affy_U133Plus2
Source paper: PMID 17254359, Table21

Genes (28):
ADAMTS8, AGAP1, ANKRD13C-DT, ASMTL, ATP2B2, BMP7, CTNNA2, DIRAS2, FARS2, FZD2, GALNT17, GRAP, GREM1, H3C7, LMF1, MAD1L1, MGMT, MICAL3, NOS1, NRG2, PAX8, PEX14, RAB11FIP4, RPTOR, SLC25A11,
SMOC2, SOCS3, TEAD2

Signature: Ovarian_Menendez07_30genes_5-aza-dCtreatment_down
Table 2. Downregulated genes after 5-aza-dC treatment of OVCAR cells. Chromosomal location and fold change in gene expression are shown for 5-aza-dC treated/untreated OVCAR 3 cells.
